Organism: Drosophila melanogaster
Source: FlyEnrichr library GO Biological Process GeneRIF Predicted zscore
Set type: genes predicted for the term from their co-expression with genes already linked to it

Genes (31):
- ADD1 (ADD domain-containing protein 1)
- ago (archipelago)
- alpha-Cat (alpha Catenin)
- Cep135 (Centrosomal protein 135kDa)
- chif (chiffon)
- chm (chameau)
- Chro (Chromator)
- Cp190 (Centrosomal protein 190kD)
- CtBP (C-terminal Binding Protein)
- Delta (delta)
- dlp (dally-like)
- ed (echinoid)
- FLASH (FLICE-associated huge protein)
- fz (frizzled)
- Ino80 (INO80 complex subunit)
- jing (jing)
- lola (longitudinals lacking)
- mnb (minibrain)
- N (Notch)
- PlexB (Plexin B)
- psq (pipsqueak)
- Ptp69D (Protein tyrosine phosphatase 69D)
- pzg (putzig)
- sdk (sidekick)
- Set8 (SET domain containing 8)
- Sfmbt (Scm-related gene containing four mbt domains)
- shg (shotgun)
- sstn (stepping stone)
- Top2 (Topoisomerase 2)
- Utx (Utx histone demethylase)
- wde (windei)

Gene list: regulation of protein localization to membrane (GO:1905475)
